Organism: Homo sapiens
Source: miEAA, miRWalk GO mature

microRNAs (2):
- hsa-miR-192-5p
- hsa-miR-335-5p

microRNA set: GO0046069 cgmp catabolic process
